# Hsf2

Organism: Mus musculus
Source: miEAA, miRTarBase mature

microRNAs (2):
mmu-miR-18a-5p, mmu-miR-494-3p
